Warburg micro syndrome 2
Rattus norvegicus, Rat Genome Database disease ontology annotations

A Warburg micro syndrome that has material basis in autosomal recessive inheritance of homozygous or compound heterozygous mutation in the RAB3GAP2 gene on chromosome 1q41.

Identifier: DOID:0110717
Synonyms: MICRO SYNDROME 2; WARBM2
Parent terms: is a Warburg micro syndrome
Evidence codes: ISO sequence orthology

Genes annotated directly (1):
- Rab3gap2 (RAB3 GTPase activating non-catalytic protein subunit 2): ISO from OMIM; ISO from ClinVar PMID:16199547
